GO term: detection of hot stimulus involved in thermoception
Species: Mus musculus
Database: Gene Ontology annotations
Description: The series of events in which a hot stimulus is received and converted into a molecular signal as part of thermoception.
Identifier: GO:0120168
Synonyms: sensory detection of heat stimulus during thermoception; sensory detection of hot stimulus during thermoception; sensory transduction of heat stimulus during thermoception; sensory transduction of hot stimulus during thermoception; thermoception, sensory detection of heat stimulus; thermoception, sensory detection of hot stimulus
Parent terms: is a detection of temperature stimulus involved in thermoception; part of sensory perception of hot stimulus
Aspect: biological process
Evidence codes: IMP mutant phenotype

Genes annotated directly (1):
- Wdr47 (WD repeat domain 47): acts upstream of or within, IMP PMID:29078390
